Organism: Homo sapiens
Source: singleCellBase
Tissue: Testicle

Markers, PMID 32283711 (3):
- LELP1 (late cornified envelope like proline rich 1)
- TNP1 (transition protein 1)
- TSSK6 (testis specific serine kinase 6)

Cell type: Elongating spermatids, Testicle
Papers: scRNA-seq Profiling of Human Testes Reveals the Presence of the ACE2 Receptor, A Target for SARS-CoV-2 Infection in Spermatogonia, Leydig and Sertoli Cells
